PLEKHG4
Homo sapiens, miEAA, NPInter mature

microRNAs (2):
hsa-miR-331-3p, hsa-miR-93-3p
